positive regulation of ATP biosynthetic process
Bos taurus, Gene Ontology annotations

Any process that activates or increases the frequency, rate or extent of ATP biosynthetic process.

Identifier: GO:2001171
Synonyms: positive regulation of ATP anabolism; positive regulation of ATP biosynthesis; positive regulation of ATP formation; positive regulation of ATP synthesis
Parent terms: is a positive regulation of purine nucleotide biosynthetic process; is a positive regulation of ATP metabolic process; is a regulation of ATP biosynthetic process
Regulates: positively regulates ATP biosynthetic process
Aspect: biological process
Evidence codes: IEA electronic annotation

Genes annotated directly (2):
- PID1 (phosphotyrosine interaction domain containing 1): involved in, IEA
- VCP (valosin containing protein): involved in, IEA
